GO term: chaperone-mediated protein complex assembly
Species: Arabidopsis thaliana
Database: Gene Ontology annotations
Description: The aggregation, arrangement and bonding together of a set of components to form a protein complex, mediated by chaperone molecules that do not form part of the finished complex.
Identifier: GO:0051131
Synonyms: cellular chaperone-mediated protein complex assembly; protein complex assembly, multichaperone pathway
Parent terms: is a protein-containing complex assembly
Aspect: biological process
Evidence codes: IBA biological aspect of ancestor; IEA electronic annotation; IMP mutant phenotype; ISS sequence or structural similarity

Genes annotated directly (8):
- Hop3 (stress-inducible protein): involved in, ISS
- HSP81-3 (heat shock protein 81-3): acts upstream of or within, IMP PMID:24889324
- LON4 (lon protease 4): involved in, IEA
- Hop2 (stress-inducible protein): involved in, ISS
- HSP81-2 (heat shock protein 81-2): acts upstream of or within, IMP PMID:24889324
- LON3 (lon protease 3): involved in, IEA
- Hop1 (stress-inducible protein): involved in, ISS
- LON1 (lon protease 1): involved in, IEA

Genes annotated directly: involved in, IBA (5):
- AT5G27280 (Zim17-type zinc finger protein)
- ZR3 (Zim17-type zinc finger protein)
- AT1G68730 (Zim17-type zinc finger protein)
- AT3G03773 (HSP20-like chaperones superfamily protein)
- AT4G02450 (HSP20-like chaperones superfamily protein)
